megalencephalic leukoencephalopathy with subcortical cysts 2A
Mus musculus, Alliance of Genome Resources disease annotations

A megalencephalic leukoencephalopathy with subcortical cysts characterized by infantile-onset macrocephaly and later onset of motor deterioration, with ataxia and spasticity, seizures, cognitive decline of variable severity, white matter abnormalities, including swelling of the cerebral white matter and subcortical cysts that has material basis in homozygous or compound heterozygous mutation in the HEPACAM gene on chromosome 11q24.

Identifier: DOID:0080318
Synonyms: MLC2A
Parent terms: is a autosomal recessive disease; is a megalencephalic leukoencephalopathy with subcortical cysts
Evidence codes: IEA electronic annotation

Associated genes (1):
- Hepacam (hepatocyte cell adhesion molecule): implicated via orthology, IEA based on HEPACAM (Hsa)
